Organism: Homo sapiens
Source: ChEA3 tissue library, pancreas
Content: genes co-expressed with the factor in samples of this tissue

Co-expressed genes (300):
STRN4, ZNF768, SIX5, CSNK1G2, TBC1D10B, PRR12, CIC, FBRS, LZTS2, ZNF865, SF3A2, REXO1, MED25, AGAP3, BTBD2, AXIN1, INPP5E, KMT2B, ZNF205, BICRA, SCAF1, ZNF598, WDR24, FBXL19, ZNF213,
ZNF579, ZNF219, ZNF316, PIGQ, ZNF282, MBD3, ARHGAP39, SH3GL1, RFX1, MAP3K11, EDC4, DCAF15, POLRMT, MAZ, HSF1, MIER2, MTA1, RFNG, AP2A1, XAB2, BRAT1, FZR1, CTDSP1, PHRF1, SEMA4C,
STK11, NAA60, SNAPC4, RAB40C, CAPN10, AHDC1, EGLN2, CNOT12, PLEKHH3, ANAPC2, DGKQ, FAAP100, SCRIB, NELFB, MLLT1, EPN1, DMWD, PACS2, WIZ, CASKIN2, MAP2K7, DENND4B, PRKD2, NDOR1, UBALD1,
PKD1P6, CAPN15, TRIM11, CLCN7, ZNF444, RHOT2, E4F1, NCKAP5L, LDB1, DHX34, CCDC9, SLC12A4, MGRN1, ATXN2L, HGS, NELFA, GRK2, ZNF574, PGAP6, ZDHHC8, ZGPAT, SAMD1, SLC2A4RG, CARD10, OGFR,
ZBTB7B, SKI, INPPL1, CACTIN, FKBP8, FLYWCH1, FBXO46, SETD1A, TELO2, RNF44, ATN1, MARK4, PLD2, WDR81, PPP6R1, SBNO2, COQ8B, DUS1L, PRKCSH, AKT1, CTBP1, SLC75A1, C1orf159, PFKL, SMPD4,
LRRC14, CEP131, CLASRP, MARK2, RNF31, DVL1, GIPC1, LRFN4, STK25, DVL3, BCAR1, LIMK1, BRF1, PPP1R26, EML3, LMF2, RAB43, SAMD10, CHERP, ALDH16A1, SPNS1, TRMT2A, ZMIZ2, KMT5C, CRAMP1,
KIAA0930, GTF2IRD1, NFKB2, RAVER1, ARHGDIA, RNPEPL1, ULK1, ARHGEF16, TRAPPC14, ZYX, DOT1L, ATXN7L3, SGSH, OTUD5, PPP1R12C, MNT, CHMP1A, TRABD, RPUSD1, ZNF707, PIDD1, TEAD3, NUP62, LAMB2, TAB1,
GPC1, INTS11, RAI1, FRS3, DDX51, UCKL1, ARFGAP1, RP11-1212A22.1, HDAC7, SPATA20, MIGA2, PTOV1, RARA, TEPSIN, AGRN, TTYH3, PTPN23, SCAMP4, ZNF646, SELENOO, CPTP, ARHGAP33, LIME1, MIIP, TOP3B,
ZNF335, EME2, ABHD17A, TCF3, TMEM259, WDR90, ZNF358, RAB11FIP3, XRCC3, INTS1, AC093838.4, TSC22D4, TAOK2, TRMT61A, MIDN, PML, SH2B1, FIZ1, NOTCH1, MAP7D1, UNKL, NCLN, DAPK3, CACNB3, INO80E,
SRC, AKAP17A, ZNF513, XYLT2, CTB-50L17.10, DAZAP1, PIP5K1C, CEP170B, TRAF2, ILF3, B4GALT2, FBF1, KLHL17, SIRT6, ZSWIM4, TRAF7, MED15, IFT140, MOGS, GET4, SYMPK, PRICKLE3, USP21, RNF126, SSH3,
ZNF512B, FBRSL1, ATAD3B, AP5B1, TNRC18, MED24, SLC12A9, ZNF787, ELL, NEURL4, SHARPIN, ATG2A, NUMBL, TRAF4, MAN2B1, C19orf47, SEPTIN9, NPEPL1, NLRX1, LRCH4, PCED1A, SRRT, DOCK6, NADK, AP3D1,
RABEP2, ZNF276, TBC1D17, SLC39A13, LRRC45, ARHGEF1, MAPK8IP3, TRIP10, PPP1R16A, FBXW5, TAFAZZIN, LCAT, GNA11, DGKZ, NCOR2, NRBP2, EVI5L, GSDMD, AP5Z1, TUT1, PLXNB2, RHBDF1, CSNK1E, NECTIN2, SIRT7

Transcription factor: ERF (ETS2 repressor factor)
